Organism: Macaca mulatta
Source: Gene Ontology annotations
Aspect: biological process
Evidence codes: IBA biological aspect of ancestor; IEA electronic annotation

Genes annotated directly (3):
- C1QTNF4 (C1q and TNF related 4): involved in, IBA; IEA
- GFI1 (growth factor independent 1 transcriptional repressor): involved in, IEA
- RIPK1 (receptor interacting serine/threonine kinase 1): involved in, IEA

GO term: positive regulation of interleukin-6-mediated signaling pathway
Any process that increases the rate, frequency or extent of an interleukin-6-mediated signaling pathway.
Identifier: GO:0070105
Synonyms: positive regulation of IL-6-mediated signaling pathway; positive regulation of interleukin-6-mediated signalling pathway
Parent terms: is a positive regulation of cytokine-mediated signaling pathway; is a regulation of interleukin-6-mediated signaling pathway
Regulates: positively regulates interleukin-6-mediated signaling pathway
